Organism: Homo sapiens
Source: miEAA, miRTarBase mature

microRNAs (51):
- hsa-miR-642b-3p
- hsa-miR-890
- hsa-miR-21-5p
- hsa-miR-374a-3p
- hsa-miR-642a-3p
- hsa-miR-449b-5p
- hsa-miR-3192-3p
- hsa-miR-34a-5p
- hsa-miR-574-5p
- hsa-miR-4658
- hsa-miR-4652-3p
- hsa-miR-5011-3p
- hsa-miR-562
- hsa-miR-921
- hsa-miR-409-3p
- hsa-miR-3174
- hsa-miR-6790-5p
- hsa-miR-6073
- hsa-miR-3614-5p
- hsa-miR-6508-5p
- hsa-miR-1257
- hsa-miR-4743-3p
- hsa-miR-29a-5p
- hsa-miR-8067
- hsa-miR-4477a
- hsa-miR-6867-5p
- hsa-miR-7153-3p
- hsa-miR-888-5p
- hsa-miR-210-3p
- hsa-miR-16-1-3p
- hsa-miR-6878-3p
- hsa-miR-6509-5p
- hsa-miR-370-5p
- hsa-miR-4762-3p
- hsa-miR-3920
- hsa-miR-3659
- hsa-miR-197-3p
- hsa-miR-1245b-3p
- hsa-miR-4684-3p
- hsa-miR-34c-3p
- hsa-miR-4777-3p
- hsa-miR-548au-3p
- hsa-miR-335-3p
- hsa-miR-92b-3p
- hsa-miR-34c-5p
- hsa-miR-203a-3p
- hsa-miR-6500-3p
- hsa-miR-4666b
- hsa-miR-449a
- hsa-miR-3686
- hsa-miR-425-5p

microRNA set: FOXN3
